Organism: Homo sapiens
Source: Human Reference Atlas ASCT+B tables
Organ: kidney
References: https://doi.org/10.1371/journal.pone.0187118

Gene markers (2):
- FOXD1 (forkhead box D1)
- VSX2 (visual system homeobox 2)

Cell type: capsule mesenchymal stromal cell, kidney
Located in: kidney capsule
